Organism: Homo sapiens
Source: miEAA, NPInter mature

microRNAs (1):
hsa-miR-100-5p

microRNA set: NTAN1
